Organism: Homo sapiens
Source: Harmonizome dataset Phosphosite Textmining Biological Term Annotations
Set type: biological term
Association: protein-biological term associations by occurrence of biological term in abstracts of publications describing phosphosite on protein
Measurement: association by text-mining

Genes (400):
ERBB2, FCGR2B, NPHS1, STAT5B, YWHAZ, RPTOR, CDC20, LIPE, TCF3, SIK1, MAP2K1, DOK2, TH, BIK, MED1, EGFR, EP300, CAV1, PFKFB2, NR1I3, PDHA1, P2RX6, H2BC3, BMF, RASGRF2,
CACNB1, MARCKS, SREBF1, STAR, JUN, DUSP3, EIF4E, MET, CENPE, ELK4, PPP2CA, PRKCI, INSR, ELK1, ARHGEF2, CSF1R, CEACAM1, ANTXR1, CCR5, NCOA3, MKNK1, YWHAH, CDC25A, GATA4, KIT,
C3, CEBPB, PPP1R12A, SHC1, SLC12A3, AGTR1, SPRY2, CHUK, RAF1, OPRK1, IRAK1, STIM1, PRKCZ, PLK1, VASP, CDX2, ARRB1, PTPN11, CEBPA, LASP1, CEBPE, RBM17, GAP43, RICTOR, GAB2,
PRKACA, AKT1, MYL12B, LCK, BMPR1A, RELA, CDKN1A, ANTXR2, ZFP36, IRS1, SP1, BRCA1, BRAF, OSMR, PPARG, ITGB3, PDPK1, ATF2, CCR7, FGFR3, PPP1R3A, VIM, CD19, PDGFRB, BMX,
OXSR1, CREBBP, NOS3, PPARA, RB1, FOSL1, ETS1, RBL2, ARHGEF7, WNK2, TPPP, CSF3R, FOXO4, TOB1, MYOD1, ADAM17, EIF4EBP1, BCAR1, CLDN16, PRKN, NTRK2, ACVR1B, PTK2, GJA1, SYN1,
SNCA, MAFA, PKMYT1, STK39, MDM2, DOK1, PKN1, PDE6G, CRK, RET, IL22RA1, EXOC7, STAT3, ENG, NR4A1, AFAP1L2, RPS6KA5, MKNK2, SHC3, MPL, RPS6KB1, PDCD6IP, PRKCA, TSSK3, GOLGA2,
ATF1, H3-3A, FOXO3, RPS6KA3, KIRREL1, CITED2, ITGB1, CEP55, TNFRSF1A, EIF2AK2, GRIN1, PPP1R1B, PGR, SRC, MTOR, PXN, SGK2, MAPK6, ACTN1, TGFB1I1, UBTF, CACNA1C, MAPK7, ALOX5, MBP,
FOS, ARHGAP31, MAPK8IP3, NTRK1, HTT, CTLA4, CACNA1B, DYNLL1, PRKCD, GSK3A, BCL2L11, CRYAB, SNRK, MAPK12, NCF1, TP53BP1, METTL1, H2AX, PKM, NRP1, PML, MFN2, CAMK2A, POLR2A, KCNJ1,
SLC6A3, GSK3B, KDR, CDKN1B, NFATC4, CAD, PDE4D, WNK1, MAP2, STMN1, ACACA, JAK2, PSEN2, PIK3R1, CD5, AQP2, IRF5, PNPLA8, CCKBR, CDK1, RPL13A, TNKS, CAMK2B, DUSP29, BAD,
ESR1, PARP1, MAPK3, PIP5K1C, MAP3K3, RARB, ATM, TRPC6, CFL1, JUND, LAT, H3C1, EEF2K, SH3GL1, MMP14, ATP2B4, CASP9, PVR, PRKD1, SVIL, ZC3HC1, RPS6, HSPB1, NOX5, TARDBP,
POU4F1, DLG2, VCL, DUSP5, MAPK1, RASGRF1, KRT8, EIF2S1, C5AR1, WASL, NAGK, BEX1, MAPK8, PTPN12, CALD1, PRKCB, EIF4G1, EZR, ACTN4, PDX1, IKBKB, MAP2K2, BLVRA, AKT2, AKAP12,
H3-3B, RPS6KA6, MAPK14, SGK3, RPS6KA2, STAT5A, DAZAP1, DCC, PCYT1A, CREB1, SH3BP5, YWHAB, NR2C1, MITF, MAP3K5, SPHK1, CTTN, HIF1A, MYC, CDKN1C, PTPN7, IRF3, MAPKAPK2, GIT1, ALK,
GORASP2, ATP1A1, PPP1R9B, IL6ST, HSF1, EEF2, SIRPA, NDEL1, RGS19, SMAD3, RPS6KB2, CDCP1, NFKBIA, MAP3K7, VRK1, RPS6KA1, AKT3, MOS, PEA15, PTPRA, OPRD1, NR4A2, BCL2, ARAF, PDE4B,
DLG4, LIFR, APBB1, IER3, ETS2, DNM2, PTTG1, CCNB1, FGB, PTPRR, DAPP1, CDK2, KLF4, CTNNB1, DUSP6, PRKCQ, NEUROD1, ADRB2, RHOA, SLC12A2, POU5F1, DUSP1, PGAP3, ILK, DDR1,
PAK1, ULK1, PKN2, FOXO1, ZAP70, PDE4C, SORBS3, PITPNB, ADK, FGFR1, ELF3, CRHR1, SLC9A1, FLT3, ELK3, GRIA1, CIITA, TP53, CDK5, CDK7, TAB1, PLCG1, RORA, BTG2, SNAI1,
PCBP2, CDC25C, CHEK1, MRTFA, L1CAM, SMAD2, NRIP1, NPM1, KSR1, TRIO, PRKAA2, MCTS1, SGK1, SCNN1B, PLA2G4A, APP, EWSR1, RAPGEF1, PTK2B, CNN3, PLCB1, GAB1, STAT1, PRKAA1, CHEK2

Set: mitogen-activated-protein-kinase-1
